# small conductance calcium-activated potassium channel activity

Organism: Homo sapiens
Source: Gene Ontology annotations
Aspect: molecular function
Evidence codes: IBA biological aspect of ancestor; IDA direct assay; IEA electronic annotation; IMP mutant phenotype; ISS sequence or structural similarity; TAS traceable author statement

Enables the transmembrane transfer of potassium by a channel with a unit conductance of 2 to 20 picoSiemens that opens in response to stimulus by internal calcium ions. Small conductance calcium-activated potassium channels are more sensitive to calcium than are large conductance calcium-activated potassium channels. Transport by a channel involves catalysis of facilitated diffusion of a solute (by an energy-independent process) involving passage through a transmembrane aqueous pore or channel, without evidence for a carrier-mediated mechanism.

Genes annotated directly (4):
- KCNN3 (potassium calcium-activated channel subfamily N member 3): enables, IDA PMID:12382077; IDA PMID:31155282; IEA; IBA
- KCNN1 (potassium calcium-activated channel subfamily N member 1): enables, IDA PMID:12382077; IDA PMID:17142458; IDA PMID:8781233; IDA PMID:9287325; 2 more
- KCNN2 (potassium calcium-activated channel subfamily N member 2): enables, IDA PMID:10991935; TAS PMID:10991935; IDA PMID:12382077; IDA PMID:13679367; 7 more
- KCNN4 (potassium calcium-activated channel subfamily N member 4): enables, IEA

Identifier: GO:0016286
Synonyms: SK calcium-activated potassium channel activity; SK KCa channels; small conductance KCa channels
Parent terms: is a calcium-activated potassium channel activity
